Organism: Homo sapiens
Source: Gene Ontology annotations
Aspect: biological process
Evidence codes: TAS traceable author statement

Genes annotated directly (2):
- WNT7A (Wnt family member 7A): involved in, TAS (occurs in cerebellum) PMID:24449494
- WNT5A (Wnt family member 5A): involved in, TAS PMID:24449494

Further genes annotated to more specific terms (20):
- NRXN1 (neurexin 1)
- PTEN (phosphatase and tensin homolog)
- C1QL3 (complement C1q like 3)
- NRXN3 (neurexin 3)
- LRP4 (LDL receptor related protein 4)
- NRXN2 (neurexin 2)
- CRKL (CRK like proto-oncogene, adaptor protein)
- NLGN2 (neuroligin 2)
- NPTX1 (neuronal pentraxin 1)
- ZDHHC12 (zDHHC palmitoyltransferase 12)
- NTNG2 (netrin G2)
- C1QL2 (complement C1q like 2)
- CSMD2 (CUB and Sushi multiple domains 2)
- CDH2 (cadherin 2)
- EPHB2 (EPH receptor B2)
- NLGN3 (neuroligin 3)
- RELN (reelin)
- SHANK3 (SH3 and multiple ankyrin repeat domains 3)
- NLGN1 (neuroligin 1)
- CRK (CRK proto-oncogene, adaptor protein)

GO term: postsynapse assembly
The aggregation, arrangement and bonding together of a set of components to form a postsynapse.
Identifier: GO:0099068
Synonyms: postsynapse biogenesis
Parent terms: is a cellular component assembly; is a postsynapse organization; part of synapse assembly
Child terms with annotated genes: postsynaptic membrane assembly (8); postsynaptic specialization assembly (15)
